# CBX2 (chromobox 2) (part 3 of 3)

Organism: Homo sapiens
Source: GTRD 20.06
Method: at least one ChIP-seq meta-cluster of the factor in the promoter, -1000 to +100 bp from the transcription start site

Bound genes, continued:
NCMAP NCOA3 NCOA4 NCOA5 NCOA7 NCOR1 NCR3LG1 NDC1 NDC80 NDE1 NDEL1 NDFIP2 NDFIP2-AS1 NDP NDRG4 NDST1 NDST3 NDUFA3 NDUFA9 NDUFAF1 NDUFAF5 NDUFB3 NDUFB4P9 NDUFB7 NDUFC2
NDUFC2-KCTD14 NDUFS1 NDUFS3 NDUFS4 NDUFS5 NDUFS6 NDUFS7 NDUFV2 NDUFV3 NEBL NECAB2 NECAB3 NECAP2 NECTIN3 NEDD9 NEK1 NEK2 NEK2-DT NEK3 NEK5 NEK9 NELFA NELL1 NELL2 NEMF
NEMP1 NEMP2 NEMP2-DT NEO1 NETO1 NETO2 NEURL1B NEURL4 NEUROG2 NEUROG2-AS1 NEUROG3 NEXN NF1P8 NFASC NFAT5 NFATC1 NFATC2 NFATC3 NFE2 NFE2L2 NFIA NFIB NFIL3 NFIX NFKB1
NFKB2 NFKBIA NFKBIB NFKBIZ NFU1 NFX1 NFXL1 NFYA NFYC NGFR NGLY1 NHLH2 NHLRC2 NID1 NIF3L1 NIFK NIFKP1 NIM1K NIN NINJ2-AS1 NIPA1 NIPAL2 NIPBL NIPSNAP2 NKAIN1
NKAIN3 NKAP NKAPP1 NKIRAS1 NKTR NKX2-1 NKX2-2 NKX2-4 NKX3-2 NKX6-2 NLRC3 NLRC5 NME1 NME1-NME2 NME5 NME6 NMNAT1 NMNAT3 NMRAL1 NMRK2 NMT1 NOC4L NOL11 NOL4L NOL7
NOP14 NOP56 NOS1 NOS1AP NOSIP NOSTRIN NOTCH1 NOTCH2NLA NOTCH4 NOXO1 NPAS4 NPAT NPBWR2 NPC1 NPFFR1 NPHS2 NPL NPLOC4 NPM1 NPM2 NPR3 NPRL3 NPTN NPTX1 NPTX2
NPY NPY1R NR1D2 NR1I2 NR2C1 NR2C2 NR2E1 NR2F1 NR2F1-AS1 NR2F2 NR2F6 NR3C1 NR4A1 NR4A2 NR4A3 NR5A2 NR6A1 NRBF2 NRBP1 NRCAM NRDE2 NREP NRG1 NRG2 NRG4
NRIP3-DT NRN1 NRP2 NRXN2 NRXN3 NSD3 NSFL1C NSG1 NSG2 NSL1 NSMAF NSMCE2 NSMCE3 NSUN3 NSUN4 NT5C1A NT5C3A NTM NTN4 NTNG1 NTNG2 NTRK1 NTRK3 NTSR2 NUBPL
NUDCD1 NUDCD2 NUDCD3 NUDT13 NUDT3 NUDT6 NUDT7 NUDT9 NUF2 NUFIP2 NUGGC NUP107 NUP133 NUP153 NUP205 NUP210 NUP214 NUP37 NUP42 NUP43 NUP50 NUP50-DT NUP54 NUP58 NUP85
NUTF2P4 NVL NWD1 NXN NXPH4 OAF OARD1 OAS3 OASL2P OAZ2 OAZ3 OCIAD1 OCLN OCM OCM2 ODAD1 ODAD2 ODAD4 ODC1 ODR4 OGDH OGFOD2 OGT OLA1 OLFM1
OLFML2B OLIG3 OMA1 ONECUT2 OOEPP2 OOSP1P1 OPA1 OPCML OPN3 OR2AG2 OR2H1 OR4D1 OR4F13P OR7E108P OR7E136P OR7E46P OR7E47P OR7E4P ORC1 ORC5 OSBP2 OSBPL11 OSBPL3 OSBPL6 OSBPL8
OSBPL9 OSCAR OSCP1 OSER1 OSER1-DT OSGEPL1 OSGEPL1-AS1 OSGIN2 OSR2 OTOP2 OTOP3 OTP OTUD3 OTUD4 OTUD6B OTUD6B-AS1 OTUD7B OTULIN OTULIN-DT OTX1 OTX2 OVOL1 OVOS2P OXLD1 OXSM
P2RX1 P2RX2 P2RX6 P2RX7 P2RY6 P4HA2 P4HA3 PA2G4 PABPC1 PABPC4 PABPN1 PACC1 PACRG PACRG-AS3 PACS1 PADI2 PAFAH2 PAGE2 PAICS PAIP1 PAK1 PALS1 PALS2 PANX1 PAPLN
PAPOLA PAPPA PAQR3 PAQR9 PAQR9-AS1 PARD3 PARD6B PARG PARGP1 PARK7 PARN PARP12 PARP2 PARP6 PARPBP PART1 PATL1 PATL2 PAWRP1 PAX2 PAX5 PAX6 PAX7 PAXBP1 PAXBP1-AS1
PAXIP1 PAXIP1-DT PBK PBX1 PBX1-AS1 PBX3 PCAT19 PCBP3 PCDH10-DT PCDH15 PCDH7 PCDH8 PCDH9 PCDHGB1 PCDHGC3 PCDHGC4 PCDHGC5 PCED1B PCGF1 PCM1 PCMT1 PCNX2 PCOLCE2 PCSK1 PCSK2
PCSK5 PCSK6 PCYT1A PDAP1 PDC PDCD2 PDCD2L PDCD6IP PDCL PDCL3 PDE1B PDE2A PDE3A PDE4D PDE4D-AS1 PDE6D PDE7A PDE7B PDE8A PDE8B PDE9A PDE9A-AS1 PDGFA PDGFA-DT PDGFB
PDGFRA PDIA4 PDIA6 PDIK1L PDK1 PDLIM1 PDLIM2 PDP1 PDPN PDPR2P PDRG1 PDS5A PDSS2 PDXDC1 PDXDC2P PDXDC2P-NPIPB14P PDXK PDZD2 PDZD7 PDZPH1P PDZRN3 PEAK3 PEBP4 PEG10 PELI2
PENK PERM1 PET117 PEX1 PEX13 PEX14 PEX2 PEX3 PEX5L PEX6 PFAS PFKFB3 PFKL PFKM PFN3 PGBD1 PGBD4 PGLS PGLS-DT PGM3 PGM5 PGM5P3-AS1 PGP PGPEP1 PGR
PGRMC2 PGS1 PHACTR4 PHAF1 PHAX PHB1 PHC2 PHF12 PHF13 PHF14 PHF19 PHF21A PHF23 PHF3 PHF5A PHF6 PHF7 PHF8 PHGDH PHKB PHKG2 PHLDA2 PHLDA3 PHLDB1 PHOX2A
PHOX2B PHOX2B-AS1 PHTF1 PHYHIPL PI16 PI4KA PIANP PIAS4 PIDD1 PIERCE2 PIGA PIGB PIGBOS1 PIGK PIGL PIGM PIGN PIGU PIH1D1 PIK3AP1 PIK3C2B PIK3CA PIK3CA-DT PIK3CG PIK3R1
PIK3R2 PIK3R3 PIK3R4 PIM1 PINK1 PINX1 PIP4K2A PIP4P2 PIP5K1B PIPOX PITHD1 PITPNA-AS1 PITPNC1 PITPNM2 PITX1 PITX1-AS1 PIWIL2 PIWIL4-AS1 PJA1 PJA2 PKD1L2 PKD2L2 PKM PKN2 PKNOX1
PKNOX2 PKNOX2-DT PKP1 PKP4 PLA2G1B PLA2G4C-AS1 PLA2G4E PLA2G7 PLAAT3 PLAAT5 PLAC9 PLAGL2 PLAU PLAUR PLBD1 PLBD1-AS1 PLCB2 PLCD1 PLCH1 PLCH2 PLD1 PLD2 PLD3 PLD4 PLD5
PLEC PLEKHA1 PLEKHA2 PLEKHA6 PLEKHA7 PLEKHA8 PLEKHA8P1 PLEKHF2 PLEKHG3 PLEKHG4 PLEKHG4B PLEKHG5 PLEKHG6 PLEKHG7 PLEKHJ1 PLEKHM3 PLEKHO1 PLK2 PLK3 PLOD3 PLPP1 PLPP4 PLPPR2 PLPPR5 PLS1
PLSCR1 PLSCR4 PLXNA2 PLXNB3 PLXNC1 PM20D2 PMS2 PMS2CL PMS2P3 PMVK PNMA8B PNMA8C PNO1 PNOC PNRC1 PNRC2 POC1B-GALNT4 PODXL POF1B POFUT1 POFUT3 POFUT4 POGLUT3 POLA2 POLD3
POLD4 POLDIP3 POLE3 POLE4 POLE4P1 POLH POLK POLR1A POLR1H POLR1HASP POLR2B POLR2I POLR2J4 POLR2K POLR2M POLR3B POLR3C POLR3G POLR3GL POM121 POM121C POMC POMGNT2 POMT1 POP4
POP7 POT1 POU2F1 POU2F2 POU3F2 POU6F2 PPARA PPAT PPCDC PPCS PPEF1 PPFIA1 PPFIA2 PPFIBP1 PPHLN1 PPIAP27 PPIAP46 PPIAP56 PPIB PPIC PPIE PPIF PPIG PPIH PPIL3
PPIL4 PPIP5K2 PPM1D PPM1F PPM1H PPM1L PPME1 PPOX PPP1CB PPP1R12A PPP1R12B PPP1R12C PPP1R13B-DT PPP1R1A PPP1R1B PPP1R2 PPP1R37 PPP1R3D PPP1R3E PPP1R8 PPP1R9B PPP2CA PPP2R2C PPP2R5C PPP3CC
PPP3R1 PPP4R1 PPP4R2P3 PPP4R3A PPP4R3B PPP4R3B-DT PPP4R4 PPP5C PPP5D1P PPP6C PPP6R1 PPT1 PPTC7 PPWD1 PRAG1 PRAME PRAME-AS PRANCR PRC1 PRCC PRDM1 PRDM11 PRDM12 PRDM13 PRDM16-DT
PRDM2 PRDM4 PRDM5 PRDM6-AS1 PRDM7 PRDX1 PRELID3A PRELID3B PRELID3BP5 PREPL PRICKLE1 PRIM1 PRIM2 PRKAB1-AS1 PRKAB2 PRKAG2 PRKCA PRKCE PRKCI PRKCZ PRKD3 PRKDC PRKN PRKRIP1 PRMT1
PRMT2 PRMT7 PROC PRODHLP PROK1 PROP1 PRORSD1P PROS1 PROX1 PROX1-AS1 PRPF19 PRPF31 PRPF38B PRPF39-DT PRPF40A PRPH PRPS2 PRPSAP1 PRR12 PRR14L PRR15L PRR16 PRR18 PRR5L PRR7
PRRC1 PRRC2A PRRG2 PRRT4 PRRX1 PRSS16 PRTG PRXL2A PRXL2C PSD PSD2 PSENEN PSIP1 PSKH1 PSMA1 PSMA2 PSMA8 PSMB1 PSMB6 PSMB7 PSMB8 PSMB8-AS1 PSMB9 PSMC1 PSMC2
PSMC5 PSMD14 PSMD14-DT PSMD3 PSMD6 PSMD7 PSMD8 PSPH PSRC1 PSTK PSTPIP1 PTBP1 PTBP2 PTCD1 PTCD3 PTENP1 PTENP1-AS PTGDR PTGER4 PTGER4P2-CDK2AP2P2 PTGES3 PTGFR PTGR3 PTGS2 PTH
PTH1R PTP4A2 PTPN14 PTPN18 PTPN21 PTPN22 PTPN23 PTPN23-DT PTPN4 PTPRE PTPRF PTPRG-AS1 PTPRJ PTPRM PTPRN PTPRS PTPRT PTPRT-DT PTPRZ1 PTRHD1 PTTG1IP PUM1 PUM2 PURA PURB
PUS10 PUS3 PVALB PWP1 PXDC1 PXDN PXN-AS1 PXT1 PXYLP1 PYGO1 QPCT QRFPR QSER1 QSOX1 QSOX2 QTRT2 R3HDML-AS1 RAB10 RAB11A RAB11B RAB11FIP4 RAB11FIP5 RAB12 RAB15 RAB18
RAB1A RAB1B RAB20 RAB23 RAB26 RAB27A RAB30 RAB30-DT RAB31 RAB33B RAB33B-AS1 RAB35 RAB36 RAB37 RAB3C RAB3GAP1 RAB3GAP2 RAB40B RAB44 RAB4A RAB4A-AS1 RAB5A RAB6C RAB6D RAB7A
RAB7B RABGAP1L RABGAP1L-DT RABGGTB RABIF RABL6 RAC1 RAD1 RAD18 RAD23A RAD50 RAD51 RAD51-AS1 RAD52 RAD9A RAD9B RAET1E-AS1 RAET1G RAET1K RAG1 RAI1 RAI14 RALBP1 RALGDS RALYL
RAMP1 RAN RANBP1 RANBP17 RANBP2 RANBP3 RANBP3-DT RAP1A RAP1GDS1 RAPGEF1 RAPGEF4 RAPGEF4-AS1 RAPGEF6 RAPH1 RARRES2 RASAL3 RASEF RASGEF1B RASGRF1 RASGRP2 RASGRP3 RASIP1 RASL10B RASL12 RASSF5
RASSF8 RASSF8-AS1 RAX RB1CC1 RBAK RBAK-RBAKDN RBBP4 RBBP5 RBBP8 RBCK1 RBFOX1 RBFOX3 RBISP5 RBKS RBL1 RBL2 RBM12B RBM12B-DT RBM15 RBM17 RBM19 RBM24 RBM28 RBM33 RBM33-DT
RBM34 RBM39 RBM45 RBM46-AS1 RBM47 RBM48 RBM7 RBP1 RBP3 RBP4 RBP5 RBPJ RBPMS RBSN RC3H2 RCAN1 RCAN3 RCBTB2 RCC1 RCC1L RCC2 RCN1 RCOR3 RCSD1 RD3L
RDH10 RDXP1 RECQL5 REEP3 REEP4 REEP5 REL REL-DT RELCH RELN REM2 RENBP REP15 REPIN1 REPS1 RERE RERG RESF1 REST RETSAT REV1 REX1BD REXO2 REXO4 REXO5
RFC1 RFC2 RFESD RFK RFPL1 RFPL3S RFT1 RFTN1 RFX1 RFX2 RFX4 RFX7 RFX8 RGL1 RGMA RGS12 RGS16 RGS2 RGS20 RGS22 RGS5 RGS6 RGS7BP RGSL1 RHBDL3
RHCG RHEX RHOBTB1 RHOBTB3 RHOC RHOT1 RHOXF1P1 RHPN1 RHPN1-AS1 RIC8A RIC8B RIIAD1 RIMKLA RIMKLB RIMOC1 RIOX1 RIPK1 RIPK4 RIPPLY2 RIPPLY3 RIT1 RLF RMC1 RMDN2 RMI1
RMND1 RMND5B RMP24 RN7SK RN7SKP118 RN7SKP134 RN7SKP152 RN7SKP168 RN7SKP175 RN7SKP192 RN7SKP202 RN7SKP22 RN7SKP254 RN7SKP299 RN7SKP55 RN7SKP94 RN7SL1 RN7SL160P RN7SL168P RN7SL263P RN7SL278P RN7SL290P RN7SL371P RN7SL388P RN7SL472P
RN7SL521P RN7SL585P RN7SL68P RN7SL711P RN7SL741P RNA5S12 RNA5S13 RNA5S17 RNA5SP18 RNA5SP207 RNA5SP259 RNA5SP283 RNA5SP40 RNA5SP433 RNA5SP452 RNA5SP481 RNA5SP492 RNA5SP493 RNA5SP495 RNA5SP530 RNA5SP532 RNA5SP54 RNA5SP67 RNA5SP96 RNASEH1P1
RNASEL RNF11 RNF111 RNF113A RNF115 RNF125 RNF126 RNF128 RNF130 RNF138 RNF139 RNF139-DT RNF14 RNF141 RNF145 RNF157 RNF166 RNF168 RNF170 RNF182 RNF183 RNF186-AS1 RNF187 RNF19A RNF212
RNF216-IT1 RNF217 RNF220 RNF32 RNF32-AS1 RNF39 RNF4 RNF43 RNF6 RNGTT RNH1 RNPEP RNU1-101P RNU1-47P RNU1-84P RNU11 RNU12 RNU2-13P RNU2-19P RNU2-36P RNU2-37P RNU4-2 RNU4-38P RNU4ATAC RNU5A-1
RNU5D-1 RNU5E-1 RNU5E-6P RNU6-1028P RNU6-1069P RNU6-1150P RNU6-1152P RNU6-1207P RNU6-1216P RNU6-1222P RNU6-1247P RNU6-1304P RNU6-135P RNU6-178P RNU6-2 RNU6-336P RNU6-340P RNU6-403P RNU6-434P RNU6-460P RNU6-494P RNU6-554P RNU6-648P RNU6-724P RNU6-754P
RNU6-8 RNU6-914P RNU6-92P RNU7-105P RNU7-27P RNU7-52P RNU7-7P RNVU1-21 RNVU1-2A RNVU1-31 RNY1 RNY3P11 RNY4P13 RO60 ROBO2 ROBO3 ROCK1 ROR2 RORA-AS1 RORB ROSSALIND RP9 RPAP2 RPAP3 RPH3AL
RPL10A RPL13AP22 RPL14 RPL15 RPL17P11 RPL19P1 RPL21P105 RPL22 RPL22L1 RPL22P4 RPL23 RPL23A RPL23AP10 RPL23AP3 RPL23AP69 RPL23AP94 RPL24 RPL24P3 RPL26 RPL26L1 RPL26P23 RPL26P32 RPL27AP2 RPL27P11 RPL27P6
RPL31P21 RPL31P5 RPL31P55 RPL32 RPL32P23 RPL32P6 RPL34P16 RPL34P18 RPL34P27 RPL36 RPL36AP38 RPL36AP47 RPL37 RPL37P24 RPL6P1 RPL6P19 RPL6P31 RPL7 RPL7A RPL7AP63 RPL7AP70 RPL7L1 RPL8P5 RPL9 RPLP0
RPLP0P12 RPLP2 RPP38 RPP38-DT RPPH1 RPRD1A RPRD2 RPRML RPS10 RPS10-NUDT3 RPS13 RPS14 RPS15 RPS16 RPS2 RPS20 RPS23 RPS24P17 RPS26 RPS26P45 RPS27L RPS29 RPS2P24 RPS2P33 RPS2P36
RPS3 RPS3A RPS4XP6 RPS6KA1 RPS6KA2 RPS6KB1 RPS7 RPS7P1 RPS7P10 RPS7P6 RPS8 RPSAP54 RPTOR RRAGC-DT RRAGD RRM1 RRM2B RRP1 RRP15 RRP1B RRP8 RRS1 RSAD1 RSAD2 RSBN1
RSL24D1 RSPH14 RSPH3 RSPO1 RSPO2 RSRC1 RSRC2 RSRP1 RSU1 RTCB RTKN2 RTL8B RTN3 RTN4R RTN4RL1 RTN4RL2 RTTN RUBCN RUNDC3B RUNX2 RUNX3 RUSF1 RUSF1-DT RUVBL1-AS1 RWDD1
RWDD2B RXFP2 RXRA RXYLT1 RYR3 S100A10 S100A11 S100B S100Z S1PR1 SAAL1 SACK1A SACK1B SACM1L SAE1 SAFB SAFB2 SAMD11 SAMD14 SAMD4A SAMD4B SAMD5 SAMD8 SAMHD1 SAMSN1
SAMSN1-AS1 SAP30BP SAP30L SAP30L-AS1 SAR1B SARS1 SARS2 SART1 SASH1 SASS6 SATB1 SATB2 SAV1 SAYSD1 SBDS SBDSP1 SBF2 SBNO1 SCAANT1 SCAF1 SCAF11 SCAF4 SCAF8 SCAMP1 SCAMP1-AS1
SCAND3 SCAP SCAPER SCARB2 SCARF2 SCD5 SCDAL SCG5 SCG5-AS1 SCGB2A1 SCHIP1 SCIN SCLT1 SCMH1 SCML2 SCML4 SCN2B SCN8A SCN9A SCNN1B SCP2 SCRN1 SCUBE1 SCYL1 SDAD1
SDAD1P1 SDC2 SDCCAG8 SDE2 SDF2L1 SDHA SDHAF3 SDHAP2 SDK1-AS1 SDSL SEC13 SEC14L1 SEC16A SEC22B SEC22C SEC23IP SEC24C SEC61A1 SEC61B SECISBP2L SEL1L3 SELENOF SELENOH SELENOT SELENOV
SEMA4D SEMA5B SENP1 SENP3 SENP6 SENP8 SEPHS1 SEPSECS SEPTIN11 SEPTIN2 SEPTIN5 SEPTIN7 SEPTIN7-DT SEPTIN7P13 SEPTIN7P2 SEPTIN7P7 SEPTIN9 SERGEF SERINC2 SERP1 SERPINB1 SERPINB6 SERPINE2 SERPINF1 SERTAD1
SERTAD2 SERTAD3 SERTAD3-AS1 SERTAD4 SESN1 SESN2 SET SETD2 SETD4 SETD5 SETD9 SETDB1 SETMAR SEZ6L2 SF1 SF3A2 SF3B1 SF3B2 SF3B5 SFMBT1 SFMBT2 SFRP1 SFRP2 SFSWAP SFT2D2
SFTA2 SFTPA1 SFTPC SFXN1 SGCB SGIP1 SGK1 SGMS1 SGO1 SGTA SH3BGR SH3BGRL SH3BP5 SH3D19 SH3GLB1 SH3PXD2A SH3RF1 SH3RF2 SH3RF3 SH3TC1 SH3YL1 SHANK2 SHC1 SHC2 SHC3
SHC4 SHD SHF SHH SHISA8 SHISAL2B SHKBP1 SHLD3 SHOC2 SHOX2 SHQ1 SHROOM3 SIAE SIAH1 SIDT1 SIGLECL1 SIKE1 SIL1 SIM1 SIM2 SINHCAF SIPA1 SIPA1L3 SIRPA SIRPB2
SIRT1 SIRT2 SIRT6 SIX1 SIX4 SIX6 SKA3 SKIC3 SKIC8 SKIDA1 SKIL SKOR1 SKOR2 SKP1 SKP2 SLAIN1 SLAIN2 SLC10A7 SLC12A1 SLC12A3 SLC12A6 SLC15A3 SLC16A1 SLC16A10 SLC16A11
SLC16A6 SLC17A2 SLC17A6 SLC17A8 SLC17A9 SLC18A2-AS1 SLC19A2 SLC1A2 SLC1A2-AS2 SLC1A3 SLC1A5 SLC22A11 SLC22A15 SLC22A16 SLC22A23 SLC24A1 SLC24A4 SLC25A1 SLC25A12 SLC25A13 SLC25A16 SLC25A32 SLC25A37 SLC25A39 SLC25A40
SLC25A45 SLC25A48 SLC25A51 SLC25A52 SLC25A53 SLC26A10P SLC26A5 SLC26A5-AS1 SLC26A8 SLC27A4 SLC27A6 SLC29A1 SLC29A2 SLC29A4 SLC2A13 SLC2A2 SLC2A5 SLC2A8 SLC30A3 SLC30A4 SLC30A5 SLC30A6 SLC30A6-DT SLC31A1 SLC33A1
SLC33A2 SLC35A3 SLC35A4 SLC35A5 SLC35B2 SLC35B3 SLC35B4 SLC35E1 SLC35F2 SLC35F3 SLC35F4 SLC35F5 SLC36A4 SLC37A1 SLC37A3 SLC38A1 SLC38A8 SLC39A10 SLC39A13 SLC39A3 SLC39A6 SLC39A7 SLC3A1 SLC3A2 SLC40A1
SLC44A1 SLC45A1 SLC45A3 SLC46A3 SLC47A2 SLC4A10 SLC4A1AP SLC4A2 SLC4A8 SLC50A1 SLC5A11 SLC5A6 SLC60A2 SLC60A2-DT SLC66A1 SLC66A3 SLC6A1-AS1 SLC6A15 SLC6A20 SLC6A3 SLC6A4 SLC6A5 SLC6A6 SLC6A7 SLC7A11
SLC7A15P SLC7A5P1 SLC7A6OS SLC7A8 SLC7A9 SLC8A1 SLC8A3 SLC8B1 SLC9A2 SLC9A3-OT1 SLC9A4 SLC9A6 SLC9A8 SLC9B1 SLC9B2 SLC9C2 SLCO4A1 SLFN11 SLFN12 SLFN13 SLIT2 SLTM SLURP1 SLX4 SLX4IP
SLX9 SMAD1 SMAD3 SMAD4 SMAD5 SMAD7 SMAD9 SMARCA2 SMARCA4 SMARCAD1 SMARCAD1-DT SMARCC1 SMARCC2 SMARCD2 SMARCD3 SMARCE1 SMC4 SMCO4 SMCR8 SMG1P1 SMG1P3 SMG7 SMG7-AS1 SMG8 SMG9
SMIM10 SMIM10L2B SMIM13 SMIM14 SMIM14-DT SMIM2-AS1 SMIM24 SMIM28 SMIM30 SMIM32 SMOC2 SMPD1 SMPD2 SMPD4BP SMPD4P1 SMUG1 SMYD2 SMYD3 SNAI2 SNAP23 SNAP29 SNAP47 SNCB SND1 SNED1
SNF8 SNHG1 SNHG12 SNHG16 SNHG17 SNHG3 SNHG32 SNHG33 SNHG7 SNORA14B SNORA16A SNORA21 SNORA24 SNORA29 SNORA57 SNORA5A SNORA5C SNORA63E SNORA78 SNORA80B SNORD118 SNORD12C SNORD13 SNORD14D SNORD15A
SNORD1C SNORD24 SNORD25 SNORD26 SNORD27 SNORD3J SNORD42B SNORD45C SNORD46 SNORD48 SNORD54 SNORD55 SNORD56 SNORD57 SNORD86 SNRNP35 SNRNP40 SNRNP70 SNRPA SNRPA1 SNRPA1-DT SNRPC SNRPD1 SNRPD3 SNUPN
SNX1 SNX14 SNX17 SNX18 SNX19 SNX24 SNX27 SNX3 SNX31 SNX5 SNX6 SNX9 SOAT1 SOBP SOCS2 SOCS6 SOD2 SON SORCS3 SORT1 SOS1 SOWAHB SOX1-OT SOX10 SOX14
SOX2-OT SOX5 SOX6 SOX7-AS1 SP8 SPA17 SPACA7BP SPAG1 SPAG17 SPARC SPART-AS1 SPAST SPATA13 SPATA18 SPATA22 SPATS1 SPCS2 SPDL1 SPEN SPHK1 SPIRE1 SPIRE2 SPMIP3 SPNS1 SPO11
SPOCK2 SPOCK3 SPOP SPPL2C SPR SPRED2 SPRTN SPRY1 SPRY2 SPRY4 SPRYD4 SPSB1 SPSB4 SPTAN1 SPTBN1 SPTBN4 SPX SQSTM1 SRA1 SRCAP SRCIN1 SRD5A3 SRD5A3-AS1 SREK1 SRGAP3
SRP54 SRP68 SRP72P2 SRP9 SRRM1 SRRM3 SRSF1 SRSF10 SRSF11 SRSF12 SRSF8 SRSF9 SS18 SS18L2 SSB SSBP1 SSBP2 SSBP4 SSH1 SSNA1 SSPN SSPOP SSR1 SSR3 SSTR3
SSU72 SSU72-AS1 SSX2IP ST3GAL4 ST3GAL6 ST7L STAG1 STAG1-DT STAG2 STAG3 STARD13 STARD3 STARD5 STAT1 STAT2 STAT3 STIL STIM2 STIM2-AS1 STK17B STK25 STK3 STK39 STK4 STK4-DT
STMP1 STOML3 STOX1 STOX2 STRADA STRADB STRC STRIP1 STRIP2 STRN3 STT3B STUM STX11 STX16 STX16-NPEPL1 STX18 STX18-AS1 STX4 STXBP3 STXBP5 STXBP5-AS1 STXBP5L STYXL1 SUCLG1 SUGCT
SUGP1 SUGT1P1 SUGT1P4-STRA6LP SUGT1P4-STRA6LP-CCDC180 SULF1 SULF2 SUPT3H SUPT4H1 SUPT5H SUPT7L SUPV3L1 SURF2 SUSD4 SV2B SV2C SVBP SVIL SVIP SVOPL SWT1 SYCN SYCP1 SYCP2L SYDE2 SYK
SYNE1 SYNE2 SYNE3-AS1 SYNJ1 SYNJ2 SYNJ2-IT1 SYNPO2 SYPL1 SYPL2 SYT2 SYTL2 SYTL3 SYTL4 SZRD1 TAB2 TAB2-AS1 TACC1 TACC2 TACO1 TADA2B TAF11 TAF12 TAF13 TAF1A TAF1A-AS1
TAF1B TAF1D TAF4B TAF5 TAF5LP1 TAFA2 TAGAP TAL1 TAMM41 TANC1 TANGO2 TAP1 TAPT1 TAPT1-AS1 TARBP1 TARBP2 TARID TARS1 TARS2 TARS3 TASOR2 TATDN3 TAX1BP1 TBC1D1 TBC1D10B
TBC1D13 TBC1D16 TBC1D19 TBC1D23 TBC1D30 TBC1D5 TBC1D8 TBC1D9B TBCA TBCB TBCK TBL1X TBL1XR1 TBL3 TBP TBPL1 TBR1 TBX1 TBX2 TBX5 TBX5-AS1 TBXAS1 TBXT TCAF1 TCAIM
TCEAL8 TCEANC TCEANC2 TCF12 TCF15 TCF23 TCF4 TCF7 TCF7L1 TCF7L2 TCHP TCP1 TCP10L TCP11 TCP11L1 TCP11L2 TDG TDP2 TDRD10 TDRD12 TDRD9 TEAD1 TECPR1 TEFM TEKT1
TEKT3 Telomerase-vert TENT2 TENT5B TERC TERF2 TESC TET2 TEX38 TEX56P TEX9 TFAP2A TFAP2B TFAP2D TFB2M TFDP1 TFEB TFG TFIP11 TFPI TFPT TGFB2 TGFBR3 TGIF1 TGILR
TGM4 TGM6 TH2LCRR THAP1 THAP12 THAP3 THAP7 THAP7-AS1 THAP8 THBS2 THEM4 THOC1 THUMPD1 TIA1 TIAM2 TIFA TIGD1 TIGD2 TIGD6 TIMM13 TIMM22 TIMM23 TIMM23B TIMM29 TIMM44
TIMM9 TIPARP TIPE3 TIPRL TJP1 TK2 TKT TKTL1 TLCD4 TLCD4-RWDD3 TLE2 TLE4 TLK1 TLL1 TLN2 TLR12P TLR4 TLX1 TLX2 TLX3 TM2D1 TM2D3 TM4SF19 TM4SF5 TM9SF2
TM9SF3 TM9SF4 TMA16 TMBIM4 TMC2 TMCO1 TMCO6 TMED2 TMED9 TMEFF2 TMEM106B TMEM109-DT TMEM117 TMEM121B TMEM125 TMEM127 TMEM130 TMEM132A TMEM138 TMEM140 TMEM147 TMEM147-AS1 TMEM14B TMEM14B-DT TMEM14C
TMEM150A TMEM154 TMEM175 TMEM178A TMEM18 TMEM181 TMEM183A TMEM185B TMEM186 TMEM187 TMEM191A TMEM192 TMEM200A TMEM209 TMEM214 TMEM221 TMEM222 TMEM242 TMEM243 TMEM248 TMEM25 TMEM250 TMEM252 TMEM252-DT TMEM255B
TMEM258 TMEM259 TMEM26 TMEM263 TMEM263-DT TMEM266 TMEM267 TMEM275 TMEM30A-DT TMEM35A TMEM37 TMEM38B TMEM39A TMEM40 TMEM41A TMEM41B TMEM43 TMEM45B TMEM50A TMEM50B TMEM51 TMEM51-AS1 TMEM52B TMEM54 TMEM59
TMEM59L TMEM63A TMEM63B TMEM64 TMEM65 TMEM69 TMEM70 TMEM74B TMEM88 TMEM92-AS1 TMEM9B TMOD1 TMOD2 TMOD3 TMPPE TMSB10 TMTC3 TMX3 TNFRSF10B TNFRSF10C TNFRSF11A TNFRSF25 TNFRSF8 TNFRSF9 TNFSF10
TNIK TNKS2 TNKS2-DT TNNT2 TNPO1 TNPO2 TNRC6A TNS1 TOB1 TOE1 TOLLIP TOLLIP-DT TOMM20 TOMM40 TOMM5 TOMM6 TOMM7 TOP2B TOP3A TOP3B TOR1A TOR1AIP1 TOR2A TP53 TP53BP2
TP53I11 TP53I3 TP53INP2 TP53RK TPD52 TPGS2 TPK1 TPM1 TPM4 TPMT TPPP3 TPR TPRXL TPST1 TPT1P5 TPTEP1 TRA2A TRA2B TRAF3IP3 TRAF6 TRAJ34 TRAJ38 TRAJ52 TRAJ54 TRAJ55
TRAJ59 TRAJ60 TRAK2 TRAM1 TRAM2 TRAM2-AS1 TRAP1 TRAPPC10 TRAPPC13 TRAPPC14 TRAPPC3 TRAPPC5 TRARG1 TRBV17 TRBV21OR9-2 TRBV23-1 TRBV23OR9-2 TRBV24OR9-2 TRD-AS1 TRDMT1 TREML2 TRERF1 TRG-AS1 TRHDE TRIAP1
TRIB1 TRIB2 TRIB3 TRIDDENT TRIM13 TRIM2 TRIM23 TRIM24 TRIM25 TRIM26 TRIM36 TRIM37 TRIM39 TRIM43CP TRIM44 TRIM6 TRIM6-TRIM34 TRIM67 TRIM67-AS1 TRIM7 TRIO TRIP10 TRIP11 TRIP12 TRIR
TRMO TRMT13 TRMT1L TRMT2A TRMT44 TRMT61B TRNAU1AP TRPC3 TRPM1 TRPM7 TRPS1 TRPV6 TRUB1 TRUB2 TSACC TSC1 TSC22D1 TSC22D3 TSEN15 TSEN2 TSEN54 TSFM TSGA10 TSGA13 TSHZ1
TSLIG1 TSLIG3B TSLP TSN TSPAN10 TSPAN12 TSPAN15 TSPAN31 TSPAN33 TSPAN5 TSPAN8 TSPAN9 TSPOAP1 TSPOAP1-AS1 TSPYL6 TSR3 TSSC4 TSTD2 TSTD3 TTBK1 TTBK2 TTC13 TTC17 TTC19 TTC21A
TTC21B TTC23L TTC23L-AS1 TTC32 TTC39C TTC39C-AS1 TTC7A TTC9C TTI2 TTLL4 TTLL9 TTPA TTR TTYH1 TTYH3 TUBA1A TUBA1C TUBA3FP TUBA3GP TUBA4A TUBA8 TUBB TUBB3P1 TUBB4B TUBB6
TUBB8 TUBD1 TUBE1 TUT1 TUT7 TWF1 TWIST1 TXNDC12 TXNDC9 TXNL1 TXNRD1 TXNRD2 TYMP TYRO3 TYW3 U2AF1L4 U2SURP U62317.2 UBA52 UBAC2 UBAC2-AS1 UBALD2 UBAP1 UBB UBD
UBE2CP2 UBE2D2 UBE2D3 UBE2D4 UBE2H UBE2I UBE2J1 UBE2K UBE2L3 UBE2M UBE2O UBE2Q1 UBE3A UBOX5 UBP1 UBQLN1 UBQLN1-AS1 UBR2 UBR3 UBR4 UBTF UBXN4 UCA1 UCHL5 UCK2
UCP1 UCP2 UFC1 UFD1 UFD1-AS1 UGT1A12P UIMC1 ULBP2 ULK2 UMODL1 UNC119 UNC50 UNC5B UNC5C UNC79 UNC80 UNK UPF1 UPF3A UPK1B UPP2 UPRT UQCC2 UQCC4 UQCC6
UQCR11 UQCRH URGCP UROD USB1 USO1 USP1 USP10 USP13 USP14 USP15 USP20 USP24 USP25 USP3 USP3-AS1 USP30 USP34-DT USP39 USP41P USP42 USP46 USP46-DT USP48 USP54
USP6NL USP7 USPL1 UTP11 UTP15 UTP25 UTP3 UTRN UTS2B UVRAG UXS1 VAMP4 VAMP8 VARS1 VARS2 VCAN VDAC1 VDAC3 VDR VEGFD VENTX VEPH1 VEZF1 VEZT VGLL2
VGLL4 VHL VIM VIM-AS1 VIPR1 VIRMA VIRMA-DT VKORC1 VMA21 VMP1 VPS11 VPS13B VPS13B-DT VPS13C VPS13D VPS26A VPS26B VPS26C VPS29 VPS37A VPS45 VPS4B VPS50 VPS51 VPS53
VPS9D1 VRK2 VRK3 VSNL1 VSTM4 VSX1 VTA1 VTI1A VTRNA1-3 VWA2 VWDE VXN WASHC4 WASHC5 WBP1 WBP1LP1 WBP4 WDFY1 WDFY3 WDFY3-AS2 WDPCP WDR11 WDR11-DT WDR12 WDR18
WDR24 WDR27 WDR33 WDR36 WDR4 WDR41 WDR43 WDR44 WDR47 WDR48 WDR53 WDR59 WDR62 WDR7 WDR74 WDR76 WDR77 WDR81 WDR87 WDR93 WDSUB1 WEE2 WEE2-AS1 WFDC1 WHAMM
WIPF1 WIPF2 WIPF3 WNK2 WNT1 WNT10A WNT10B WNT16 WNT3A WNT5B WNT7B WRAP53 WRAP73 WRNIP1 WSB2 WSCD1 WT1-AS WTAP WWC2 WWC2-AS2 WWOX WWOX-AS1 WWTR1 XIST XPA
XPC XPNPEP1 XPO5 XPO7 XPOT XRCC2 XRN1 XRRA1 XTBD1 XXYLT1 XYLB YARS2 YDJC YEATS4 YIF1B YIPF2 YJU2B YPEL1 YPEL3 YPEL3-DT YPEL4 YPEL5 YTHDC1 YTHDC2 YTHDF1
YTHDF2 YTHDF3 YWHAZ Y_RNA Z93241.1 Z94721.1 Z99572.1 Z99943.1 ZBED11 ZBED3-AS1 ZBED5 ZBED5-AS1 ZBED6 ZBED8 ZBP1 ZBTB12 ZBTB16 ZBTB17 ZBTB18 ZBTB20-AS5 ZBTB21 ZBTB3 ZBTB33 ZBTB35 ZBTB37
ZBTB4 ZBTB40 ZBTB41 ZBTB45 ZBTB5 ZBTB8A ZBTB8B ZC2HC1C ZC3H11A ZC3H12A ZC3H12C ZC3H15 ZC3H18 ZC3H3 ZC3H4 ZC3H6 ZC3H7A ZC3H8 ZC3HAV1 ZC3HC1 ZC4H2 ZCCHC2 ZCCHC4 ZCCHC7 ZCCHC8
ZCCHC9 ZCRB1 ZCWPW1 ZCWPW2 ZDBF2 ZDHHC14 ZDHHC17 ZDHHC2 ZDHHC21 ZDHHC23 ZDHHC5 ZDHHC6 ZEB1 ZEB1-AS1 ZEB2 ZEB2-AS1 ZFAND3 ZFAND3-DT ZFAND5 ZFAS1 ZFAT ZFHX3 ZFP14 ZFP36 ZFP36L1
ZFP69B ZFP82 ZFPL1 ZFPM2 ZFR ZFYVE1 ZFYVE16 ZFYVE9 ZGPAT ZGRF1 ZHX2 ZIC2 ZIC4 ZKSCAN2 ZKSCAN3 ZKSCAN8 ZMIZ1 ZMIZ1-AS1 ZMPSTE24 ZMYM4 ZMYM6 ZMYND11 ZMYND12 ZMYND15 ZNF10
ZNF106 ZNF12 ZNF140 ZNF146 ZNF165 ZNF174 ZNF175 ZNF181 ZNF184 ZNF185 ZNF212 ZNF215 ZNF219 ZNF22-AS1 ZNF221 ZNF223 ZNF224 ZNF225 ZNF225-AS1 ZNF226 ZNF227 ZNF23 ZNF232 ZNF232-AS1 ZNF24
ZNF26 ZNF260 ZNF263 ZNF268 ZNF276 ZNF280B ZNF280D ZNF283 ZNF292 ZNF295-AS1 ZNF30 ZNF304 ZNF318 ZNF319 ZNF32 ZNF337-AS1 ZNF33B ZNF341 ZNF341-AS1 ZNF346 ZNF354B ZNF367 ZNF37A ZNF37BP ZNF383
ZNF385B ZNF385D ZNF391 ZNF397 ZNF398 ZNF408 ZNF41 ZNF417 ZNF423 ZNF425 ZNF428 ZNF436 ZNF436-AS1 ZNF444 ZNF445 ZNF446 ZNF45 ZNF467 ZNF473 ZNF488 ZNF496 ZNF503-AS1 ZNF503-AS2 ZNF510 ZNF516-AS1
ZNF518A ZNF521 ZNF524 ZNF528 ZNF528-AS1 ZNF529 ZNF529-AS1 ZNF530 ZNF536 ZNF540 ZNF541 ZNF544 ZNF546 ZNF548 ZNF551 ZNF561 ZNF561-AS1 ZNF564 ZNF565 ZNF566 ZNF567 ZNF56P ZNF579 ZNF583 ZNF586
ZNF589 ZNF592 ZNF608 ZNF609 ZNF614 ZNF618 ZNF624 ZNF627 ZNF639 ZNF641 ZNF644 ZNF664 ZNF669 ZNF670 ZNF670-ZNF695 ZNF684 ZNF689 ZNF692 ZNF692-DT ZNF696 ZNF697 ZNF704 ZNF717 ZNF74 ZNF746
ZNF76 ZNF764 ZNF767P ZNF770 ZNF775 ZNF780A ZNF780B ZNF782 ZNF783 ZNF785 ZNF786 ZNF804B ZNF821 ZNF83 ZNF830 ZNF836 ZNF837 ZNF84 ZNF84-DT ZNF852 ZNF862 ZNF865 ZNF890P ZNF891 ZNFX1
ZNHIT1 ZNRD2 ZNRF1 ZNRF2 ZP2 ZSCAN12 ZSCAN16-AS1 ZSCAN32 ZSCAN9 ZSWIM5 ZSWIM7 ZSWIM8 ZUP1 ZW10 ZWINT ZZEF1
